GO term: alanine-tRNA ligase activity
Species: Schizosaccharomyces pombe
Database: Gene Ontology annotations
Description: Catalysis of the reaction: ATP + L-alanine + tRNA(Ala) = AMP + diphosphate + L-alanyl-tRNA(Ala).
Identifier: GO:0004813
Synonyms: alanyl-tRNA synthetase activity
Parent terms: is a aminoacyl-tRNA ligase activity
Aspect: molecular function
Evidence codes: IBA biological aspect of ancestor; IEA electronic annotation

Genes annotated directly (1):
- ala1 (alanine--tRNA (Ala) ligase Ala1): enables, IEA; IBA
